# ZNF471

Organism: Homo sapiens
Source: miEAA, miRTarBase mature

microRNAs (13):
hsa-miR-1207-5p, hsa-miR-3681-5p, hsa-miR-4270, hsa-miR-4441, hsa-miR-4676-5p, hsa-miR-4736, hsa-miR-4763-3p, hsa-miR-575, hsa-miR-6754-5p, hsa-miR-6760-5p, hsa-miR-6849-5p, hsa-miR-6878-5p, hsa-miR-7150
